negative regulation of epithelial to mesenchymal transition
Homo sapiens, Gene Ontology annotations

Any process that decreases the rate, frequency, or extent of epithelial to mesenchymal transition. Epithelial to mesenchymal transition where an epithelial cell loses apical/basolateral polarity, severs intercellular adhesive junctions, degrades basement membrane components and becomes a migratory mesenchymal cell.

Identifier: GO:0010719
Parent terms: is a regulation of epithelial to mesenchymal transition; is a negative regulation of cell differentiation; is a negative regulation of multicellular organismal process
Regulates: negatively regulates epithelial to mesenchymal transition
Child terms with annotated genes: negative regulation of cardiac epithelial to mesenchymal transition (4); negative regulation of neural crest formation (1)
Aspect: biological process
Evidence codes: IBA biological aspect of ancestor; IDA direct assay; IEA electronic annotation; IGI genetic interaction; IMP mutant phenotype; ISS sequence or structural similarity; NAS non-traceable author statement; TAS traceable author statement

Genes annotated directly (45):
- ADIPOR1 (adiponectin receptor 1): involved in, IMP PMID:23776679
- BMP5 (bone morphogenetic protein 5): involved in, NAS PMID:21319131
- DAB2IP (DAB2 interacting protein): involved in, IMP PMID:20080667; IDA PMID:20154697
- DSG2 (desmoglein 2): involved in, IMP PMID:29910125
- EPHA3 (EPH receptor A3): involved in, ISS
- EPHA4 (EPH receptor A4): involved in, IMP PMID:29093007
- FBXO11 (F-box protein 11): involved in, IDA PMID:25827072
- FOXA1 (forkhead box A1): involved in, IMP PMID:20160041
- FOXA2 (forkhead box A2): involved in, IMP PMID:20160041
- GATA3 (GATA binding protein 3): acts upstream of, IMP PMID:26451614
- GSK3B (glycogen synthase kinase 3 beta): involved in, IDA PMID:15448698; IDA PMID:25827072; IDA PMID:29059170
- HPN (hepsin): involved in, IDA PMID:19843851
- KAT8 (lysine acetyltransferase 8): involved in, IDA PMID:27292636
- LDLRAD4 (low density lipoprotein receptor class A domain containing 4): involved in, IMP PMID:24627487
- MAD2L2 (mitotic arrest deficient 2 like 2): involved in, IMP PMID:19443654
- MARK1 (microtubule affinity regulating kinase 1): involved in, IDA PMID:31281935
- MIR130A (microRNA 130a): acts upstream of, IGI with SMAD4 PMID:30741461
- MIR142 (microRNA 142): involved in, IGI with TGFB1 PMID:26572508
- MIR144 (microRNA 144): acts upstream of, IDA PMID:27785072
- MIR145 (microRNA 145): acts upstream of, IDA PMID:24384875
- MIR149 (microRNA 149): involved in, IDA PMID:25916550
- MIR18A (microRNA 18a): involved in, IMP (occurs in mesothelial cell of pleura) PMID:28131417
- MIR202 (microRNA 202): acts upstream of, IGI with TGFB1 PMID:28373289
- MIR204 (microRNA 204): involved in, IGI with SMAD4 (occurs in lens epithelial cell) PMID:23221074
- MIR29B1 (microRNA 29b-1): involved in, IDA PMID:25032858
- MIR302B (microRNA 302b): involved in, IGI with TGFB1 PMID:21490602
- MIR372 (microRNA 372): involved in, IGI with TGFB1 PMID:21490602
- MIR379 (microRNA 379): involved in, IDA PMID:26944318
- MIR573 (microRNA 573): acts upstream of, IDA PMID:26451614
- MIR590 (microRNA 590): involved in, IDA (occurs in kidney cell) PMID:26459119
- NKX2-1 (NK2 homeobox 1): involved in, IDA PMID:19293183
- OVOL2 (ovo like zinc finger 2): involved in, TAS PMID:28455959; ISS; IEA
- PPP2CA (protein phosphatase 2 catalytic subunit alpha): involved in, IMP PMID:20080667
- PTEN (phosphatase and tensin homolog): involved in, IMP (occurs in keratinocyte; part of cellular response to electrical stimulus) PMID:27919618
- SDHAF2 (succinate dehydrogenase complex assembly factor 2): acts upstream of or within, IMP PMID:23983127 | involved in, IEA
- SFRP1 (secreted frizzled related protein 1): involved in, IDA PMID:19095296
- SFRP2 (secreted frizzled related protein 2): involved in, IDA PMID:19095296
- SMAD7 (SMAD family member 7): involved in, TAS PMID:19018011
- SPRED3 (sprouty related EVH1 domain containing 3): involved in, ISS
- SPSB3 (splA/ryanodine receptor domain and SOCS box containing 3): involved in, IDA PMID:29059170
- TBX5 (T-box transcription factor 5): involved in, TAS PMID:20299672
- USF3 (upstream transcription factor family member 3): involved in, IMP PMID:28011713; IBA
- VASN (vasorin): involved in, IMP (has input TGFB1) PMID:21170088
- VEGFA (vascular endothelial growth factor A): involved in, IEA
- ZNF750 (zinc finger protein 750): involved in, IMP PMID:32042337

Genes annotated directly: involved in, ISS; IEA (6):
IL17RD, SPRED2, EFNA1, SPRY2, SPRY1, SPRED1

Complexes and other annotated entities (2):
- hsa-miR-23b-3p: involved in, IMP PMID:23074286
- hsa-miR-146b-5p: involved in, IMP PMID:26338965

Further genes annotated to more specific terms (5):
MIR19A, FUZ, TGFB2, NOG, MIR19B1
